# L-ribulose-5-phosphate 3-epimerase activity

Organism: Escherichia coli K-12
Source: Gene Ontology annotations
Aspect: molecular function
Evidence codes: IBA biological aspect of ancestor; IDA direct assay; IEA electronic annotation; ISS sequence or structural similarity

Catalysis of the reaction: L-ribulose 5-phosphate = L-xylulose 5-phosphate.

Genes annotated directly (2):
- sgbU (putative L-xylulose 5-phosphate 3-epimerase): enables, IEA; IBA; ISS PMID:10913097
- ulaE (L-ribulose-5-phosphate 3-epimerase UlaE): enables, IDA PMID:11741871; IEA; IBA

Identifier: GO:0034015
Parent terms: is a racemase and epimerase activity, acting on carbohydrates and derivatives
